# L-ascorbic acid transmembrane transporter activity

Organism: Gallus gallus
Source: Gene Ontology annotations
Aspect: molecular function
Evidence codes: IBA biological aspect of ancestor; IEA electronic annotation

Enables the transfer of L-ascorbate from one side of a membrane to the other. L-ascorbate, (2R)-2-[(1S)-1,2-dihydroxyethyl]-4-hydroxy-5-oxo-2,5-dihydrofuran-3-olate, is vitamin C and has co-factor and anti-oxidant activities in many species.

Genes annotated directly (1):
- SLC23A1 (solute carrier family 23 member 1): enables, IBA; IEA

Identifier: GO:0015229
Synonyms: L-ascorbate transporter activity; vitamin C transporter activity
Parent terms: is a monosaccharide transmembrane transporter activity; is a carboxylic acid transmembrane transporter activity; is a vitamin transmembrane transporter activity
